GO term: negative regulation of muscle filament sliding
Species: Mus musculus
Database: Gene Ontology annotations
Description: Any process that stops, prevents or reduces the frequency, rate or extent of muscle filament sliding.
Identifier: GO:1904113
Synonyms: down regulation of muscle filament sliding; down-regulation of muscle filament sliding; downregulation of muscle filament sliding
Parent terms: is a regulation of muscle filament sliding; is a negative regulation of muscle contraction; is a negative regulation of cellular process
Regulates: negatively regulates muscle filament sliding
Aspect: biological process
Evidence codes: ISO sequence orthology

Genes annotated directly (1):
- Dbn1 (drebrin 1): involved in, ISO
